# glutaminase activity

Organism: Drosophila melanogaster
Source: Gene Ontology annotations
Aspect: molecular function
Evidence codes: IBA biological aspect of ancestor; IEA electronic annotation; ISS sequence or structural similarity

Catalysis of the reaction: L-glutamine + H2O = L-glutamate + NH4+.

Genes annotated directly (4):
- GatA (Glutamyl-tRNA amidotransferase, subunit A): enables, IEA
- GLS (Glutaminase): enables, IEA; ISS; IBA
- Nadsyn (NAD synthetase): enables, IEA
- r (rudimentary): enables, IEA

Identifier: GO:0004359
Parent terms: is a hydrolase activity, acting on carbon-nitrogen (but not peptide) bonds, in linear amides
